Structure: future arm mesenchyme
Species: Mus musculus
Database: Alliance of Genome Resources curated wild-type expression
Identifier: EMAPA:17244
Parent terms: is a forelimb bud mesenchyme; part of future arm
Aspect: anatomical structure

Genes expressed here (35):
- Myog (myogenin): (TS19, immunohistochemistry) PMID:12798290
- Des (desmin): (TS19, immunohistochemistry) PMID:12798290
- Wnt4 (WNT family member 4): (TS19, RNA in situ) PMID:15371327
- Myf5 (myogenic factor 5): (TS19, immunohistochemistry) PMID:12798290
- Sox9 (SRY (sex determining region Y)-box 9): (TS19, immunohistochemistry) PMID:15371327; (TS19, RNA in situ) PMID:27606668; 1 more
- Shox2 (SHOX homeobox 2): (TS19, RNA in situ) PMID:17481601
- Foxk1 (forkhead box K1): (TS19, immunohistochemistry) PMID:12798290
- Pitx2 (paired-like homeodomain transcription factor 2): (TS19, knock-in reporter) PMID:17166778
- Wnt11 (WNT family member 11): (TS19, RNA in situ) PMID:7547479
- Ltbp1 (latent transforming growth factor beta binding protein 1): (TS19, immunohistochemistry) PMID:9931372
- Dkk1 (dickkopf WNT signaling pathway inhibitor 1): (TS19, RNA in situ) PMID:10559490
- Id2 (inhibitor of DNA binding 2): (TS19, RNA in situ) PMID:16169709
- Wnt9a (WNT family member 9A): (TS19, RNA in situ) PMID:15371327
- Gdf5 (growth differentiation factor 5): (TS19, RNA in situ) PMID:15371327
- Hes6 (hairy and enhancer of split 6): (TS19, RNA in situ) PMID:11044617
- Lmx1b (LIM homeobox transcription factor 1 beta): (TS19, RNA in situ) PMID:9362463
- Runx2 (runt related transcription factor 2): (TS19, RNA in situ) PMID:11969258; (TS19, RNA in situ) PMID:17481601; 1 more
- Dlx5 (distal-less homeobox 5): (TS19, RNA in situ) PMID:9111364
- Zic5 (zinc finger protein of the cerebellum 5): (TS19, RNA in situ) PMID:11044622
- Bmp4 (bone morphogenetic protein 4): (TS19, RNA in situ) PMID:17481601
- Hand2 (heart and neural crest derivatives expressed 2): (TS19, RNA in situ) PMID:19932774
- Plpp3 (phospholipid phosphatase 3): (TS19, knock-in reporter) PMID:19123136
- Meis2 (Meis homeobox 2): (TS19, RNA in situ) PMID:17481601
- Fgfr1 (fibroblast growth factor receptor 1): (TS19, RNA in situ) PMID:1667382
- Hoxa5 (homeobox A5): (TS19, immunohistochemistry) PMID:35557949
- Ihh (Indian hedgehog): (TS19, RNA in situ) PMID:17481601; (TS19, RNA in situ) PMID:12538525
- Fgfr2 (fibroblast growth factor receptor 2): (TS19, RNA in situ) PMID:1667382
- Nes (nestin): (TS19, immunohistochemistry) PMID:12798290
- Meis1 (Meis homeobox 1): (TS19, RNA in situ) PMID:19247936
- Papss2 (3'-phosphoadenosine 5'-phosphosulfate synthase 2): (TS19, RNA in situ) PMID:17436279
- Tbx18 (T-box18): (TS19, RNA in situ) PMID:11118889
- Wif1 (Wnt inhibitory factor 1): (TS19, RNA in situ) PMID:19185060
- Myod1 (myogenic differentiation 1): (TS19, immunohistochemistry) PMID:12798290
- Zeb1 (zinc finger E-box binding homeobox 1): (TS19, RNA in situ) PMID:9389660
- Col2a1 (collagen, type II, alpha 1): (TS19, RNA in situ) PMID:19932774
